Organism: Gallus gallus
Source: Gene Ontology annotations
Aspect: biological process
Evidence codes: IBA biological aspect of ancestor; IEA electronic annotation

Genes annotated directly (4):
- XRCC2 (X-ray repair cross complementing 2): involved in, IBA; IEA
- DMC1 (DNA meiotic recombinase 1): involved in, IBA
- RAD51D (RAD51 paralog D): involved in, IBA; IEA
- RAD51 (RAD51 recombinase): involved in, IBA; IEA

Further genes annotated to more specific terms (1):
- PSMC3IP (PSMC3 interacting protein)

GO term: DNA strand invasion
The process in which the nucleoprotein complex (composed of the broken single-strand DNA and the recombinase) searches and identifies a region of homology in intact duplex DNA. The broken single-strand DNA displaces the like strand and forms Watson-Crick base pairs with its complement, forming a duplex in which each strand is from one of the two recombining DNA molecules.
Identifier: GO:0042148
Synonyms: Rad51-mediated strand invasion; strand invasion
Parent terms: is a DNA metabolic process; part of DNA recombination
Child terms with annotated genes: meiotic strand invasion (1)
